GRASLND (glycosaminoglycan regulatory associated long non-coding RNA)
Homo sapiens, LncTarD

Positively regulated targets (1):
- LOX (lysyl oxidase): Gastric cancer, ceRNA(miR-30c-2-3p), cell proliferation(+);cell metastasis(+);angiogenesis(+); PMID 34583752
